hypolipoproteinemia
Homo sapiens, Rat Genome Database disease ontology annotations

A lipid metabolism disorder that is characterized by unusually low levels of fats in the blood.

Identifier: DOID:1387
Synonyms: hypolipoproteinaemia; hypolipoproteinemias; hypoprebetalipoproteinemia
Parent terms: is a lipid metabolism disorder; is a Dyslipidemias
Child terms with annotated genes: abetalipoproteinemia (2); hypobetalipoproteinemia (10); Norum disease (3); Hypoalphalipoproteinemias (4); Wolman Disease with Hypolipoproteinemia and Acanthocytosis (1)
Evidence codes: EXP inferred from experiment; IAGP association of genotype and phenotype; IEP expression pattern

Genes annotated directly (4):
- LPA (lipoprotein(a)): EXP from CTD PMID:10484779
- APOA1 (apolipoprotein A1): IAGP PMID:9931341
- IL1B (interleukin 1 beta): IEP PMID:17322100
- ABCA1 (ATP binding cassette subfamily A member 1): IAGP PMID:11086027

Further genes annotated to more specific terms (12):
- PITPNA (phosphatidylinositol transfer protein alpha)
- PCSK9 (proprotein convertase subtilisin/kexin type 9)
- APOB (apolipoprotein B)
- ANGPTL3 (angiopoietin like 3)
- LCAT (lecithin-cholesterol acyltransferase)
- APOC2 (apolipoprotein C2)
- LOC106560211
- DCDC2 (doublecortin domain containing 2)
- SAR1B (secretion associated Ras related GTPase 1B)
- LIPA (lipase A, lysosomal acid type)
- DTHD1 (death domain containing 1)
- MTTP (microsomal triglyceride transfer protein)
